presumptive cephalic mesoderm
Danio rerio, ZFIN single-gene phenotypes, by affected structure or process

Embryonic structure that is fated to become cephalic mesoderm.

Identifier: ZFA:0000414
Parent terms: is a anatomical entity; is a embryonic structure; part of mesoderm
Aspect: zebrafish anatomy

Genes whose perturbation gives this phenotype (1):
- myf5 (myogenic factor 5): (gene expression disrupted) AB + MO3-myf5 + MO4-tp53 ZDB-PUB-130905-15; (gene expression disrupted) AB + MO1-myf5 ZDB-PUB-130905-15
